trans-Golgi network membrane (GO:0032588)
Caenorhabditis elegans, WormEnrichr library GO Cellular Component GeneRIF

Set type: genes linked to the term through PubMed papers that mention both

Genes (10):
agef-1, arf-5, crp-1, let-23, mig-14, mtm-6, mtm-9, rsd-3, unc-101, vps-29
